Organism: Rattus norvegicus
Source: miEAA, GO Annotations indirect mature

microRNAs (10):
rno-miR-132-3p, rno-miR-15b-5p, rno-miR-16-5p, rno-miR-195-5p, rno-miR-26b-5p, rno-miR-30c-5p, rno-miR-322-5p, rno-miR-338-3p, rno-miR-34a-5p, rno-miR-9a-5p

microRNA set: positive regulation of G2/M transition of mitotic cell cycle (GO:0010971)
